# GOBP_REGULATION_OF_RECEPTOR_RECYCLING

Organism: Homo sapiens
Source: MSigDB 2026.2.Hs, GO biological process

regulation of receptor recycling

Members (23):
- ANXA2 (annexin A2)
- AP1AR (adaptor related protein complex 1 associated regulatory protein)
- ARAP1 (ArfGAP with RhoGAP domain, ankyrin repeat and PH domain 1)
- ECE1 (endothelin converting enzyme 1)
- EPS15 (epidermal growth factor receptor pathway substrate 15)
- GRIA1 (glutamate ionotropic receptor AMPA type subunit 1)
- INPP5F (inositol polyphosphate-5-phosphatase F)
- KIF16B (kinesin family member 16B)
- LAMTOR1 (late endosomal/lysosomal adaptor, MAPK and MTOR activator 1)
- LDLR (low density lipoprotein receptor)
- NSF (N-ethylmaleimide sensitive factor, vesicle fusing ATPase)
- NSG1 (neuronal vesicle trafficking associated 1)
- OPTN (optineurin)
- PCSK9 (proprotein convertase subtilisin/kexin type 9)
- POPDC1 (popeye domain cAMP effector 1)
- PSEN1 (presenilin 1)
- RAB29 (RAB29, member RAS oncogene family)
- RAMP3 (receptor activity modifying protein 3)
- SCRIB (scribble planar cell polarity protein)
- SNCA (synuclein alpha)
- TBC1D16 (TBC1 domain family member 16)
- TRAT1 (T cell receptor associated transmembrane adaptor 1)
- VAMP3 (vesicle associated membrane protein 3)

Exact source: GO:0001919
